Disease: hypomyelinating leukodystrophy 17
Species: Danio rerio
Database: Alliance of Genome Resources disease annotations
Description: A hypomyelinating leukodystrophy characterized by onset in early infancy of microcephaly and lack of overall development that has material basis in homozygous mutation in the AIMP2 gene on chromosome 7p22.
Identifier: DOID:0070404
Synonyms: HLD17
Parent terms: is a autosomal recessive disease; is a hypomyelinating leukodystrophy
Evidence codes: IEA electronic annotation

Associated genes (1):
- aimp2 (aminoacyl tRNA synthetase complex interacting multifunctional protein 2): implicated via orthology, IEA based on AIMP2 (Hsa)
